Noonan syndrome BRAF
Homo sapiens, Enrichr library Rare Diseases AutoRIF ARCHS4 Predictions

Set type: genes associated with a disease
Resource: https://amp.pharm.mssm.edu/geneshot/

Genes (200):
CENPB, PKM, OGFR, ARHGAP31, DNAJC5, CD276, ILRUN, CMTR1, FLNA, STRN4, TMEM63B, NCOR2, UBR4, APH1A, TNIP1, SH3BP5L, PRRC2A, GRINA, PICALM, UBE2E1, SKI, AKT1, SENP3, PFKFB3, EHD1,
FAM20C, SLC15A3, MTPN, UPF1, RAB35, CDC42BPB, YWHAG, ANKRD52, ICAM1, INPPL1, METRNL, ZDHHC5, GNB1, PRKACA, LASP1, SH3PXD2B, RNF19B, GANAB, AMPD3, TAOK2, MYH9, ZC3H7B, PSAP, SPSB1, PPP1R9B,
ARHGEF11, MGAT1, HUWE1, WDR1, EHD4, BLTP2, TRAF1, SIRPA, TLN1, ZNF710, CYFIP1, NUCB1, CHMP4B, PLEKHM2, SEC16A, TRAF3, UBQLN1, RAPGEF1, FSCN1, MAFG, SDF4, TPD52L2, SUPT6H, HTT, MPRIP,
SZRD1, LRP1, HIRA, NFKB2, CHPF2, ANXA6, PPARD, WDR82, ELL, ANO6, MAPKAPK2, MAPKAP1, CAPNS1, TRIP10, LAMC1, TRAPPC10, PALM2AKAP2, TIMP2, ABCC1, SMG5, TFE3, PPP1R18, ARHGEF2, PPP3R1, SNX9,
GNAI2, SPHK1, PLEKHO2, SEPTIN9, DLST, NIBAN2, MAN2B1, PHRF1, TCF20, B4GALT5, DENND5A, TRIP12, TBC1D9B, MRC2, CTSZ, CLTC, PI4K2A, ATXN7L3, STRN, SBNO2, GPR107, TTYH3, GNS, ADAM9, ARHGAP35,
MYO9B, SCAF1, SELENON, SP1, RAD23B, TPM4, TICAM1, ELF4, IER3, MYO1E, SEC61A1, ZC3H12A, MAP4, TMEM127, LHFPL2, PURB, NFE2L1, ZFP91, CLIC4, USF2, NOP9, SBF1, CARM1, DYNC1H1, SRC,
EMILIN2, FLII, HDLBP, FUBP3, YKT6, CDC50A, RELB, LAMP1, GRN, IPO7, KDM5C, ACTR2, CLPTM1, TRIO, NOTCH2, CEBPB, AFF4, SASH1, NDST1, ABL1, PACSIN2, CCAR2, UBE2Z, APP, U2AF2,
BCL3, PBX2, GATAD2A, USP12, IGF2R, HNRNPUL1, BAG6, PXDC1, USP19, MYO1C, KHSRP, ATP13A3, NEK6, EIF4G1, NACC1, MMP14, FAM168B, PATL1, TRIM25, LRRC59, ISY1-RAB43, GNA12, PIP5K1A, ACTN1, VIM
